# MiT family translocation renal cell carcinoma ORPHA:319308

Organism: Homo sapiens
Source: Enrichr library Orphanet Augmented 2021
Set type: genes associated with a disease
Resource: http://www.orphadata.org/

Genes (107):
- AP3D1 (adaptor related protein complex 3 subunit delta 1)
- ARFGAP1 (ARF GTPase activating protein 1)
- ARHGDIA (Rho GDP dissociation inhibitor alpha)
- ASPSCR1 (ASPSCR1 tether for SLC2A4, UBX domain containing)
- ATAD3A (ATPase family AAA domain containing 3A)
- ATP13A1 (ATPase 13A1)
- ATXN2L (ataxin 2 like)
- BAG6 (BAG cochaperone 6)
- BOP1 (BOP1 ribosomal biogenesis factor)
- CAPN15 (calpain 15)
- CCAR2 (cell cycle and apoptosis regulator 2)
- CEP131 (centrosomal protein 131)
- CHERP (calcium homeostasis endoplasmic reticulum protein)
- CHTF18 (chromosome transmission fidelity factor 18)
- CIZ1 (CDKN1A interacting zinc finger protein 1)
- CLTC (clathrin heavy chain)
- CPSF1 (cleavage and polyadenylation specific factor 1)
- CPSF7 (cleavage and polyadenylation specific factor 7)
- DAZAP1 (DAZ associated protein 1)
- DCAF15 (DDB1 and CUL4 associated factor 15)
- DDX39B (DExD-box helicase 39B)
- DDX54 (DEAD-box helicase 54)
- DHX37 (DEAH-box helicase 37)
- DHX38 (DEAH-box helicase 38)
- EDC4 (enhancer of mRNA decapping 4)
- EEF2 (eukaryotic translation elongation factor 2)
- EIF3B (eukaryotic translation initiation factor 3 subunit B)
- EIF5A (eukaryotic translation initiation factor 5A)
- ERF (ETS2 repressor factor)
- EWSR1 (EWS RNA binding protein 1)
- FAAP100 (FA core complex associated protein 100)
- GANAB (glucosidase II alpha subunit)
- GCN1 (GCN1 activator of EIF2AK4)
- GPS1 (G protein pathway suppressor 1)
- GTF2F1 (general transcription factor IIF subunit 1)
- HCFC1 (host cell factor C1)
- HGS (hepatocyte growth factor-regulated tyrosine kinase substrate)
- HNRNPL (heterogeneous nuclear ribonucleoprotein L)
- HNRNPUL1 (heterogeneous nuclear ribonucleoprotein U like 1)
- ILF3 (interleukin enhancer binding factor 3)
- INTS1 (integrator complex subunit 1)
- KHSRP (KH-type splicing regulatory protein)
- KLHL17 (kelch like family member 17)
- LMNB2 (lamin B2)
- LONP1 (lon peptidase 1, mitochondrial)
- MLLT1 (MLLT1 super elongation complex subunit)
- MTA2 (metastasis associated 1 family member 2)
- MYBBP1A (MYB binding protein 1a)
- NACC1 (nucleus accumbens associated 1)
- NCLN (nicalin)
- NDOR1 (NADPH dependent diflavin oxidoreductase 1)
- NELFB (negative elongation factor complex member B)
- NOC2L (NOC2 like nucleolar associated transcriptional repressor)
- NONO (non-POU domain containing octamer binding)
- PCNX3 (pecanex 3)
- PES1 (pescadillo ribosomal biogenesis factor 1)
- POLRMT (RNA polymerase mitochondrial)
- PRCC (proline rich mitotic checkpoint control factor)
- PRKCSH (PRKCSH beta subunit of glucosidase II)
- PRPF19 (pre-mRNA processing factor 19)
- PRRC2A (proline rich coiled-coil 2A)
- PSMD3 (proteasome 26S subunit, non-ATPase 3)
- PTBP1 (polypyrimidine tract binding protein 1)
- RABL6 (RAB, member RAS oncogene family like 6)
- RANBP3 (RAN binding protein 3)
- RAVER1 (ribonucleoprotein, PTB binding 1)
- RBM14 (RNA binding motif protein 14)
- REXO1 (RNA exonuclease 1 homolog)
- RNF40 (ring finger protein 40)
- SART1 (spliceosome associated factor 1, recruiter of U4/U6.U5 tri-snRNP)
- SCAF1 (SR-related CTD associated factor 1)
- SCRIB (scribble planar cell polarity protein)
- SEC24C (SEC24 homolog C, COPII component)
- SETD1A (SET domain containing 1A, histone lysine methyltransferase)
- SF1 (splicing factor 1)
- SF3A2 (splicing factor 3a subunit 2)
- SF3B2 (splicing factor 3b subunit 2)
- SFPQ (splicing factor proline and glutamine rich)
- SGTA (small glutamine rich tetratricopeptide repeat co-chaperone alpha)
- SLC4A2 (solute carrier family 4 member 2)
- SMARCD1 (SWI/SNF related BAF chromatin remodeling complex subunit D1)
- SMG5 (SMG5 nonsense mediated mRNA decay factor)
- SMPD4 (sphingomyelin phosphodiesterase 4)
- SNAPC4 (small nuclear RNA activating complex polypeptide 4)
- SNRNP200 (small nuclear ribonucleoprotein U5 subunit 200)
- SNRNP70 (small nuclear ribonucleoprotein U1 subunit 70)
- SNRPA (small nuclear ribonucleoprotein polypeptide A)
- SPINDOC (spindlin interactor and repressor of chromatin binding)
- SRRT (serrate, RNA effector molecule)
- STRN4 (striatin 4)
- SUPT5H (SPT5 homolog, DSIF elongation factor subunit)
- SUPT6H (SPT6 homolog, histone chaperone and transcription elongation factor)
- SYMPK (symplekin scaffold protein)
- TAF6 (TATA-box binding protein associated factor 6)
- TBC1D10B (TBC1 domain family member 10B)
- TELO2 (telomere maintenance 2)
- TFE3 (transcription factor binding to IGHM enhancer 3)
- TFEB (transcription factor EB)
- TRIM28 (tripartite motif containing 28)
- U2AF2 (U2 small nuclear RNA auxiliary factor 2)
- UBA1 (ubiquitin like modifier activating enzyme 1)
- UBAP2L (ubiquitin associated protein 2 like)
- UPF1 (UPF1 RNA helicase and ATPase)
- VARS1 (valyl-tRNA synthetase 1)
- ZC3H18 (zinc finger CCCH-type containing 18)
- ZNF282 (zinc finger protein 282)
- ZNF598 (zinc finger protein 598, E3 ubiquitin ligase)
